Organism: Homo sapiens
Source: Harmonizome dataset TISSUES Curated Tissue Protein Expression Evidence Scores
Set type: tissue
Association: protein-tissue associations by integrating evidence from manual literature curation
Measurement: association by literature curation

Genes (536):
A2M, ABCB5, ABHD17A, ABHD17AP1, ACP3, ACT, ACTA1, ACTG2, ADAMTSL1, ADCK5, ADGRG1, ADRA1A, ADRA1D, ADRB2, AGBL1, AGR2, AIF1, AIG1, AKR1C2, AKR1C3, AKT1S1, ALDH3B1, ALG5, ALKBH3, ALS2CL,
AMACR, ANKMY2, ANKRD23, ANO4, ANTXR1, AP3M1, APAF1, AR, ARG2, ARHGAP27, ARHGEF10, ARHGEF12, ARHGEF26, ARMC10, ASXL1, ATG4A, ATP2C2, ATP5MK, ATP6AP2, ATRIP, AURKAIP1, AZGP1, BCAP29, BCL9L, BCLAF1,
BLVRA, BMPR1B, BMX, BSPRY, C11orf52, C18orf32, C5orf46, CACNA1G, CALML4, CAP2, CARHSP1, CBFA2T2, CCDC40, CCDC6, CCNG1, CELA2A, CELA3A, CENPP, CERS2, CGAS, CHD1L, CHMP4A, CKS1B, CLDN5, CLNS1A,
CMPK2, CMTM5, CMTM6, CNOT12, CNOT7, COA7, COMMD4, COX17, COX20, COX7A2L, CPNE4, CS, CST6, CSTA, CSTF3, CTNNA1, CTNND1, CTPS1, CTRB1, CTRB2, CTSF, CTSL, CTSZ, CTTN, CUL2,
CWF19L2, CXCL10, CYP4F22, DAZAP1, DCBLD2, DDI2, DDX52, DGKE, DHX15, DKC1, DMPK, DNAAF19, DNAJC25, DNAJC25-GNG10, DNMT1, DPP4, DPY19L3, DRG1, DSC1, DUOXA1, EBPL, EDNRB, EEF1B2, EEF1D, EIF2AK2,
EIF4EBP1, EIF5A, EIF5B, ELOVL7, ENPP3, EPHX2, EPS8L2, ERGIC2, ERLIN2, ESR2, ETAA1, F3, FAM162A, FAM24B, FBXO25, FCER1A, FGF8, FHOD1, FKBP15, FOLH1, FRYL, FSCN3, FZD1, G3BP1, GABBR1,
GABPB1, GAPDH, GAPT, GBP3, GCNT2, GIMAP2, GLIPR2, GLT8D2, GNAQ, GOLPH3, GPR157, GPS1, GPX2, GRB7, GRINA, GRIPAP1, GRK5, GTF2B, HAS3, HDAC1, HDGF, HECTD3, HEXIM2, HGD, HINT1,
HNMT, HNRNPA3, HNRNPU, HOXB13, HPGD, HPSE2, HS3ST1, HSD17B2, HSD17B6, HSPBAP1, IFIT1, IFNGR1, IGF2R, IKBIP, IL11, IL13RA2, IL17RE, ILDR1, INPP4B, IRX4, ITGA4, ITPRID2, IWS1, JPT1, JTB,
KANSL1L, KAT7, KCNN4, KGD4, KLC4, KLK11, KLK2, KLK3, KLK4, KLK7, KRT80, LCP1, LCP2, LEPROT, LGALS8, LIG3, LIG4, LNX1, LRFN4, LRRC26, LTF, LUM, LZTS2, MAGED2, MANEAL,
MAP1B, MAP4, MAP7D3, MARVELD3, MBD1, MCM2, MCM3, MED20, MED31, MFAP1, MFSD1, MGST1, MICAL2, MLLT10, MON2, MRPS18A, MRRF, MSMB, MSMP, MT1H, MTBP, MTHFD1, MTREX, MUC6, MX1,
MYH9, MYL2, NAA38, NBL1, NCOA4, NDRG1, NDUFA3, NEDD4L, NKX3-1, NOG, NOP56, NPPA, NR2C2, NSD1, NSUN3, NT5C3A, NTF4, NUCKS1, NUCLEOLIN, NUDT16L1, OAS3, ODF2L, OR51E1, OR51E2, ORAI1,
ORMDL2, OTUD7B, OTULIN, P2RX2, P2RY12, PAEP, PAFAH2, PAK1IP1, PAXIP1, PCDH11X, PCDH11Y, PCDHB13, PCM1, PCOTH, PDAP1, PDE11A, PDE5A, PDE9A, PDGFC, PDK2, PEF1, PERP, PFDN2, PFDN4, PFKL,
PFKP, PGRMC1, PHC2, PHETA1, PHF19, PIGB, PIK3C2G, PIN4, PIP, PLA2G2A, PLEKHM3, PLPP1, PNMA1, PNRC2, POTED, PPIB, PPM1M, PPP1CB, PPP1R3F, PPP6R3, PPT1, PRAC1, PRELID2, PRKAR2A, PRLR,
PRNP, PRSS1, PRSS8, PSCA, PSMA1, PSMA3, PSMC1, PTGDS, PTGES3, PTN, PTPRG, PUS10, PUS7L, PWP1, QTGAL, RAB27B, RAB37, RABIF, RALY, RANBP9, RANGRF, RARRES2, RASL12, RASSF6, RBM25,
RBM28, RBM44, RBPMS2, RCAN3, RDH11, RET, RGS3, RLN1, RLN2, RNASE1, RNASEK, RNF113A, RNF14, RNF144B, RPL17, RPL21, RPL31, RPL35, RPL41, RPLP2, RPS11, RPS17, RPS26, RPS28, RSRC1,
RUSF1, S100A4, S100Z, SACK1H, SARNP, SAXO6, SCAF11, SCAMP1, SCAPER, SCARB1, SCFD1, SDF4, SEL1L3, SEMG1, SERBP1, SERPINB5, SFXN1, SH2D4A, SHARPIN, SHISA3, SIKE1, SIRT1, SKP2, SLA2, SLC10A7,
SLC16A10, SLC25A27, SLC25A3, SLC25A45, SLC26A2, SLC2A4RG, SLC2A5, SLC39A2, SLC44A4, SLC45A3, SLC4A4, SLCO2A1, SLIRP, SMAD3, SMAD6, SMCO3, SMIM14, SMN1, SMN2, SNRNP70, SOX12, SP8, SPC25, SPDEF, SPHK2,
SPMIP8, SPOCK1, SRP14, SRPX, SRSF7, SSR3, ST14, STEAP2, STEAP4, STK39, STOX1, SUB1, SULF1, SUMF1, SUMF2, SUPT20H, SUSD2, TAF5, TAPBP, TCAP, TECR, TES, TFAP2A, TFRC, TGFB3,
TGFBR1, TGM4, TGOLN2, THAP12, TLL1, TLR2, TLR5, TMEFF2, TMEM11, TMEM126A, TMEM156, TMEM168, TMEM182, TMEM254, TMEM68, TMEM71, TMPO, TMPRSS2, TNF, TNFRSF10D, TNFRSF6B, TOB1, TOMM6, TOP2B, TP63,
TRA2A, TRMT10C, TRMT112, TRPC4AP, TRPM4, TRPM8, TRPS1, TSC22D3, TSPAN31, TWF1, TYW1, TYW1B, UBE2E2, UBE2G1, UBE3B, UGT2B17, USP10, USP2, UTP15, UTP6, VANGL1, VCL, VCPKMT, VDR, VIP,
VIPR1, VPS35, VPS37A, VTCN1, VWA1, WASHC3, WDR83OS, WFDC1, WFDC2, WNT7B, XPC, YBX1, ZBTB10, ZBTB46, ZBTB8A, ZFPM1, ZFPM2, ZGLP1, ZMYND19, ZNF18, ZNF207, ZNF300, ZNF385A, ZNF385B, ZNF510,
ZNF552, ZNF567, ZNF577, ZNF580, ZNF626, ZNF746, ZNF776, ZNF814, ZNF879, ZNHIT3, ZWILCH

Gene set: prostate gland
A firm partly muscular partly glandular body that is situated about the base of the mammalian male urethra and secretes an alkaline viscid fluid which is a major constituent of the ejaculatory fluid. (BRENDA Tissue and Enzyme Source Ontology, BTO_0001129)
